Organism: Homo sapiens
Source: Enrichr library Rummagene signatures
Set type: gene sets mined from supplementary tables of open-access papers
Resource: https://rummagene.com/

Labelled up (162):
IQCC, MORF4L1, MBOAT2, ASAP2, ST7, PRDM2, GSN, TSHZ2, CCR7, TADA1, BEND2, CCNJL, ELOVL7, ACER1, ISG20L2, CDC14B, SPARC, H4C1, LTBP1, ABLIM3, NXT1, POLG, CHEK1, SIK1, PHF1,
DDX59, H4C14, DNAJC8, SH3BGRL2, MXI1, ZNF292, TNFSF4, LEPR, H3C14, MTPAP, H4C9, MFAP3L, DNAJC1, FSTL1, ACVR1B, TAOK2, MGAM, PGD, APBA2, IRS2, TOE1, BICD2, FAM217A, SUSD4, RNF168,
ENTPD1, TREML1, VEPH1, CLU, H4C2, FMO5, GPR83, DCTN4, IFT57, CDA, MEX3C, PPP1R17, CPSF6, SELP, PTGS1, SCFD2, ARHGAP18, ATP11A, H4C5, TMEM45B, CYBRD1, RNF139, RAB33B, H2BC5, GNG11,
H3C15, FAM161A, MPP1, H4C4, H4C13, MAD2L1BP, CAPRIN1, MAP4K3, H4C16, NFYA, PLA2G12A, AGBL5, H4C8, BMF, SNAI1, BCL2L11, CSF2RA, SLC25A36, NFE2L3, PIK3CB, RP9, FHL1, WBP4, PIGA, SIAH1,
TKT, ODC1, NUBPL, ITGB5, DLL1, RC3H1, F13A1, ARL4A, PADI4, RAB11FIP1, FEM1B, HADHA, PRKAR2B, SELENOT, H4C6, TSPAN33, TLE4, H3C13, GADD45A, ABAT, H4C12, EGF, PRNP, KLHL20, TFPI,
ZNF711, EIF1, H1-6, H4C15, CTDSPL, REPS2, HMGB3, TFDP2, GLB1L, CMTM4, PGRMC1, SENP5, FBXL5, CAVIN2, CHPT1, TMEM40, H4C11, CCNY, H4C3, GUCY1B1, EPB42, CDC14C, SFT2D3, EHD3, JOSD1,
KAT6B, PDE5A, TPM3, PAPSS2, SLC35D1, COG3, RIC1, FYTTD1, ZC3H15, PDLIM1, UBXN2A, CLCN3

Gene list: PMC9630342-Table 3.Docx-0-Up-Regulated Target Gene
Study: PMC9630342
